Gene list: VINORELBINE TARTRATE
Species: Homo sapiens
Database: Harmonizome dataset DGIdb Drug Targets 2026
Link: https://dgidb.org/results?searchType=drug&searchTerms=VINORELBINE TARTRATE
Set type: drug
Association: protein-drug associations by data aggregation and curation
Measurement: association by data aggregation

Genes (18):
CSF2, JUN, TUBA1C, TUBB2B, TUBA3E, TUBA3C, TUBB4A, TUBA4A, TUBB3, TUBB6, TUBB8, TUBA1B, TUBB4B, TUBA1A, TUBB2A, TUBB1, TUBB, AR
